# megalencephalic leukoencephalopathy with subcortical cysts 2B, remitting, with or without impaired intellectual development

Organism: Homo sapiens
Source: GenCC gene-disease validity submissions

Genes (1):
- HEPACAM (hepatic and glial cell adhesion molecule): moderate (autosomal dominant, Ambry Genetics); definitive (autosomal dominant, ClinGen) PMID:21419380 PMID:24202401; strong (autosomal dominant, Labcorp Genetics (formerly Invitae)) PMID:21419380 PMID:21624973; strong (autosomal dominant, PanelApp Australia) PMID:21419380

Identifier: MONDO:0013491
